GO term: shikimate O-hydroxycinnamoyltransferase activity
Species: Arabidopsis thaliana
Database: Gene Ontology annotations
Description: Catalysis of the reaction: shikimate + coumaroyl-CoA = 4-coumaroylshikimate + CoA.
Identifier: GO:0047172
Parent terms: is a O-hydroxycinnamoyltransferase activity
Aspect: molecular function
Evidence codes: EXP inferred from experiment; IEA electronic annotation; IMP mutant phenotype

Genes annotated directly (1):
- HCT (hydroxycinnamoyl-CoA shikimate/quinate hydroxycinnamoyl transferase): enables, IMP PMID:15161961; EXP PMID:27805809; IEA
